microRNA set: FAM160B1
Species: Homo sapiens
Database: miEAA, miRTarBase mature

microRNAs (66):
- hsa-miR-224-3p
- hsa-miR-4694-3p
- hsa-miR-548ag
- hsa-miR-5011-5p
- hsa-miR-520c-3p
- hsa-miR-582-3p
- hsa-miR-520a-3p
- hsa-miR-548aj-3p
- hsa-miR-5580-3p
- hsa-miR-548ai
- hsa-miR-17-5p
- hsa-miR-603
- hsa-miR-8485
- hsa-miR-20a-5p
- hsa-miR-548j-3p
- hsa-miR-548f-3p
- hsa-miR-570-5p
- hsa-miR-548aq-3p
- hsa-miR-520e-3p
- hsa-miR-329-3p
- hsa-miR-512-3p
- hsa-miR-362-3p
- hsa-miR-548az-3p
- hsa-miR-526b-3p
- hsa-miR-548ba
- hsa-let-7e-5p
- hsa-miR-133b
- hsa-miR-942-3p
- hsa-miR-133a-3p
- hsa-miR-3978
- hsa-miR-520d-3p
- hsa-miR-373-3p
- hsa-miR-548am-3p
- hsa-miR-106b-5p
- hsa-miR-93-5p
- hsa-miR-4789-5p
- hsa-miR-548ae-3p
- hsa-miR-548x-3p
- hsa-miR-302c-3p
- hsa-miR-302a-3p
- hsa-miR-548ar-3p
- hsa-miR-455-5p
- hsa-miR-1207-3p
- hsa-miR-520b-3p
- hsa-miR-106a-5p
- hsa-miR-548a-3p
- hsa-miR-3074-3p
- hsa-miR-3185
- hsa-miR-302b-3p
- hsa-miR-545-5p
- hsa-miR-302d-3p
- hsa-miR-3148
- hsa-miR-151a-5p
- hsa-miR-548ah-3p
- hsa-miR-5094
- hsa-miR-522-3p
- hsa-miR-548e-3p
- hsa-miR-505-3p
- hsa-miR-519d-3p
- hsa-miR-3133
- hsa-miR-421
- hsa-miR-3688-3p
- hsa-miR-3941
- hsa-miR-302e
- hsa-miR-372-3p
- hsa-miR-20b-5p
